microRNA set: SHP
Species: Homo sapiens
Database: miEAA, TransmiR Transcription factors precursor

microRNAs (2):
hsa-mir-127, hsa-mir-433
